Gene list: strand invasion
Species: Homo sapiens
Database: Harmonizome dataset GO Biological Process Annotations 2023
Description: The process in which the nucleoprotein complex (composed of the broken single-strand DNA and the recombinase) searches and identifies a region of homology in intact duplex DNA. The broken single-strand DNA displaces the like strand and forms Watson-Crick base pairs with its complement, forming a duplex in which each strand is from one of the two recombining DNA molecules. (Gene Ontology, GO_0042148)
Link: http://amigo.geneontology.org/amigo/term/GO_0042148
Set type: biological process
Association: gene-biological process associations from curated gene annotations
Measurement: association by literature curation

Genes (4):
- RAD51D (RAD51 paralog D)
- RAD51 (RAD51 recombinase)
- DMC1 (DNA meiotic recombinase 1)
- XRCC2 (X-ray repair cross complementing 2)
